# protein methylation (GO:0006479)

Organism: Caenorhabditis elegans
Source: WormEnrichr library GO Biological Process AutoRIF Predicted zscore
Set type: genes predicted for the term from their co-expression with genes already linked to it

Genes (200):
nhr-40 sad-1 ddr-2 nlp-18 ZK287.1 zig-5 unc-10 crf-1 syd-2 Y9C2UA.1 nsy-1 K09F5.6 nlr-1 pag-3 madd-4 Y67D8C.9 ncx-3 unc-9 arrd-25 noah-2 seb-3 srsy-2 nlp-13 cdka-1 mfsd-6
F54G2.1 nrsn-1 gpa-7 syg-1 F49E12.7 syg-2 twk-35 rig-3 dpy-2 nep-11 W03G11.4 cls-3 acy-1 ldb-1 bug-1 noah-1 unc-64 glc-3 aex-3 ptr-10 syd-1 ssr-2 F10G8.8 sym-2 unc-2
ast-1 cha-1 frm-5.1 F19G12.2 nrx-1 lad-2 F54C9.7 sipa-1 nhr-46 lron-3 atgp-1 nhr-91 dop-5 F07A5.4 F57A8.1 F53A2.1 exc-7 lge-1 frpr-9 cmk-1 unc-104 ceh-17 lgc-39 che-2 unc-6
igcm-1 DH11.5 unc-1 pghm-1 sdn-1 rgs-1 egl-21 F28E10.1 ptp-1 F14B8.5 dep-1 dpy-23 marc-5 ZK265.7 prhg-1 sbt-1 jnk-1 dre-1 F47G4.4 apa-2 Y64G10A.7 clc-6 ctn-1 mapk-15 inx-1
dmsr-8 ceh-20 mig-39 unc-18 ebax-1 rhgf-1 unc-86 nlp-8 gogo-1 syd-9 hum-4 lntl-1 F11D5.1 cpna-5 Y54G2A.26 daf-5 subs-4 unc-73 sul-2 drn-1 kvs-3 zfh-2 ncam-1 C35E7.4 R03H10.2
ubc-21 unc-83 F10E7.9 ptp-3 let-4 glb-25 cest-19 T19C4.1 unc-7 miz-1 hif-1 ZK1307.7 C02B10.3 ttyh-1 mig-10 dgk-3 unc-41 sto-6 peb-1 plx-2 spc-1 sup-37 nssp-61 npr-7 H11E01.3
jip-1 egl-30 rga-6 cab-1 ftt-2 mec-8 cutl-28 ncx-4 unc-103 F32B5.7 lrch-1 fmil-1 T28D6.4 jmjd-3.1 M03C11.1 VM106R.1 hlb-1 ceh-24 slo-1 W05H12.1 bam-2 madd-2 H01G02.3 sta-1 hlh-30
zag-1 agr-1 pde-3 C29H12.6 daf-3 nep-21 ptl-1 F54E4.3 cfi-1 H10E21.5 rab-3 daf-19 efn-2 dbd-2 C05E11.3 K10D3.4 flp-1 C03H5.6 dgk-1 attf-4 B0198.3 frm-8 gbb-1 mihp-1 F33G12.6
